# Misc_176, allen brain

Organism: Homo sapiens
Source: Human Reference Atlas ASCT+B tables
Organ: allen brain
References: Siletti, Kimberly et al. 2022. "Transcriptomic diversity of cell types across the adult human brain." bioRxiv. https://doi.org/10.1101/2022.10.12.511898; https://doi.org/10.1101/2022.10.12.511898

Gene markers (4):
RP11-719N9.1, COBLL1, FREM2, CARM1LP

Located in: hippocampal gyrus (formation)
